ABCB10 (Homo sapiens): relations recorded in curated interaction databases

ABCB10 interacts with AARS2 (BioGRID) [PMID 34079125]; ABCB7 (IntAct) [PMID 30765471]; APOO (BioGRID) [PMID 32877691]; BAK1 (BioGRID) [PMID 22939629]; C3orf52 (BioGRID) [PMID 33961781]; C9orf78 (BioGRID) [PMID 35241646]; CEACAM21 (IntAct/BioGRID) [PMID 26186194, 28514442, 33961781]; CFTR (IntAct/BioGRID) [PMID 26618866, 36012204]; CLEC16A (BioGRID) [PMID 36538041]; CLPP (BioGRID) [PMID 31056398, 32628020]; CS (BioGRID) [PMID 34079125]; DKK3 (IntAct/BioGRID) [PMID 28514442, 33961781]; DNAJA3 (BioGRID) [PMID 33957083]; E2F1 (BIND) [PMID 12808131]; ECSIT (BioGRID) [PMID 22939629]; EDAR (BioGRID) [PMID 33961781]; EIF2B5 (BioGRID) [PMID 33961781]; ELAVL1 (BioGRID) [PMID 19322201]; FECH (IntAct) [PMID 30765471]; FHIP2B (IntAct) [PMID 34882091]; FTL (BioGRID) [PMID 33961781]; HLA-DPA1 (BioGRID) [PMID 26186194]; HNF4A (BIND) [PMID 14988562]; HSCB (IntAct/BioGRID) [PMID 28380382]; IL9R (BioGRID) [PMID 26186194].
ABCB10 interacts with IMPDH1 (IntAct/BioGRID) [PMID 28514442, 33961781]; KCNA2 (BioGRID) [PMID 33961781]; KCNA5 (IntAct/BioGRID) [PMID 28514442, 33961781]; KCNC4 (IntAct/BioGRID) [PMID 28514442, 33961781]; KCNK1 (BioGRID) [PMID 33961781]; LAMTOR2 (BioGRID) [PMID 22939629]; LGR4 (BioGRID) [PMID 33961781]; LMBR1L (BioGRID) [PMID 31073040]; LRRC55 (BioGRID) [PMID 33961781]; MAX (BIND) [PMID 12808131]; MIA2 (IntAct/BioGRID) [PMID 28514442, 33961781]; MYC (BIND) [PMID 12808131]; NDUFA2 (BioGRID) [PMID 22939629]; NDUFB11 (BioGRID) [PMID 22939629]; NR2C2 (BioGRID) [PMID 30463901]; NRG1 (BioGRID) [PMID 26186194]; OTULIN (BioGRID) [PMID 36398858]; PCDHGC4 (BioGRID) [PMID 33961781]; PDE2A (BioGRID) [PMID 33087821]; PDHA1 (BioGRID) [PMID 34079125]; PHB1 (BioGRID) [PMID 27025967]; PIPSL (BioGRID) [PMID 33961781]; PLEKHA4 (BioGRID) [PMID 31091453]; PRKN (BioGRID) [PMID 35256949, 35509820]; RAC1 (BioGRID) [PMID 31871319].
ABCB10 interacts with RAC2 (BioGRID) [PMID 31871319]; RAMP3 (BioGRID) [PMID 33961781]; RNF170 (IntAct/BioGRID) [PMID 28514442, 33961781]; RNF4 (BioGRID) [PMID 29180619]; RUFY1 (BioGRID) [PMID 36282215]; SAAL1 (BioGRID) [PMID 33961781]; SDC4 (BioGRID) [PMID 33961781]; SGSM1 (BioGRID) [PMID 33961781]; SLC22A2 (BioGRID) [PMID 33961781]; SLC24A5 (IntAct/BioGRID) [PMID 28514442, 33961781]; SLC39A12 (IntAct/BioGRID) [PMID 28514442, 33961781]; SLC39A4 (IntAct/BioGRID) [PMID 26186194, 28514442, 33961781]; SNX4 (IntAct/BioGRID) [PMID 28514442, 33961781]; SPRTN (BioGRID) [PMID 33567341]; SYCE3 (IntAct/BioGRID) [PMID 28514442, 33961781]; TAF1 (BIND) [PMID 12808131]; TCTN3 (IntAct/BioGRID) [PMID 26638075]; TIPARP (BioGRID) [PMID 35439318]; TNFSF18 (BioGRID) [PMID 33961781]; TRAP1 (BioGRID) [PMID 34079125]; TRDN (IntAct/BioGRID) [PMID 28514442, 33961781]; TRIM67 (BioGRID) [PMID 36215168]; TSPAN2 (BioGRID) [PMID 33961781]; TTYH1 (BioGRID) [PMID 33961781]; UPK1A (IntAct/BioGRID) [PMID 28514442].
ABCB10 interacts with UQCR10 (BioGRID) [PMID 33961781].